Transcription factor: PAX1 (paired box 1)
Species: Homo sapiens
Database: ChEA3 tissue library, skin
Content: genes co-expressed with the factor in samples of this tissue

Co-expressed genes (300):
IL13, MS4A3, NR4A1, GPD1, ADAMTS4, HBZ, AC104389.1, OR7E22P, HBG1, DEFA3, C14orf180, KRT79, PNPLA5, AC104389.2, CTBP2P2, DEFA4, KRTAP4-7, RP5-1121H13.1, PHOSPHO1, CYP4F8, KRTAP20-2, RETN, ACKR1, NUDT19P3, BHLHE40,
IL32, EGR2, KDM7A, PLIN1, RP11-549B18.3, NUCLEOLINP2, IGHV1OR16-3, C4BPAP2, MEDAG, PGLYRP1, HDC, FADS2, LGALS12, UCP1, ERN1, PCK1, TMEM132C, RP11-440J4.2, KRTAP7-1, KRTAP26-1, TC2N, AHSP, C10orf62, CCDC178, ADAMTS9,
DMRT2, GPT, NR4A2, PEG3, RP11-613E4.4, GGT2P, RBM47, CIDEA, PNLIP, KDM6B, ANGPTL8, GPCPD1, MCTP2, SEMA3G, PTP4A1, KCNQ1, KRTAP12-3, DNAJC10, ELOVL3, KRT40, KRT74, SGK2, ZFP36, GPT2, KRTAP3-1,
C11orf96, NECAP1P2, RP11-107K17.2, NDRG1, SEC14L6, GAL, CTD-2649C14.1, BARX2, IRX6, VEGFA, MBOAT2, DBP, IRAG2, PLIN4, ACACB, PFKFB3, SOCS3, ACSBG1, TMEM107, KRT28, TF, PPARGC1A, CDC50B, RBP4, UST,
CHI3L1, CST6, HES1, SRD5A1, GPX3, SCUBE2, MNMIP1, NAMPT, JAG1, FAM107A, RAD51AP2, LDHD, AC008132.14, MYF5, SOX7, TP63, TMEM91, CLSTN3, SPSB1, IL18R1, ACVR1C, MTSS1, KRTAP5-8, PCDHAC2, NPM1P14,
DEFA1B, ABLIM1, ME1, OGN, AOC3, SLC9A2, ZC3H12A, NR4A3, LRG1, SPTLC3, PSAPL1, THRSP, ALPK1, IQGAP1, DLL1, BLTP3A, EPB41L4A, KRT71, HBA1, SPOPL, EDNRA, ATP6V0A4, ALAS2, ADGRL3, ALDH2,
FA2H, DUSP15, RP11-47I22.4, TTC39B, ERMP1, RASSF6, C18orf63, UBE2QL1, SLC22A12, KRT17P1, ADCYAP1, ZFP36L1, FBXO15, TRO, HSPA4L, TNMD, KRTAP5-1, TPD52, FOSL2, SHISA6, GABRA4, IL33R, ALDH1L1, MICAL2, YY1P1,
RASD1, CPEB4, ZNF117, FCRL5, DGAT2L6, HK2, KRTAP9-9, CACNG1, FOSB, ELOVL4, MAB21L3, NKX2-8, INSIG1, TRARG1, PRXL2A, MYO5C, PRG2, KRTAP5-5, NTRK2, MAPK13, AWAT1, ESRP1, PLEKHG1, CD36, KRTAP5-10,
SH3BGRL2, HOMER2, NFIB, SGCG, KRTAP10-3, PALMD, CH25H, F9, PHEX, ELK4, PDZK1, ADAM32, DOCK9, PTGER4, MXD1, PPP4R3B, CYP46A1, PLIN5, CRAT, RNF43, UPP1, KRTAP12-1, CDH26, GPR42, HSD11B1,
CPD, HBEGF, HAO2, PNLDC1, EDN3, CLEC4D, ABO, CTD-2554C21.1, ADTRP, REL, KRTAP24-1, PTGDS, KRTAP10-10, KRTAP10-7, LRRC8B, PDZRN4, KRTAP3-2, RP11-255H23.5, PPTC7, B3GNT5, KRTAP4-1, ASXL2, FRMD4B, NKD1, C2CD4B,
ACSL1, LNX2, RNF144B, MAST4, KRTAP4-2, KIAA1671, SELENOP, EMB, TGFB3, EGR3, RNF128, OR7E15P, LIPE, FRK, AD000671.6, SMR3B, CCSER2, ZSCAN30, MGP, GRHL1, OPRPN, C7, INTU, MAP7, ALOX15B,
SLC7A10, MTURN, ASTN2, TBL1Y, CCNI, ARHGAP15, ABCC9, IER3, CNOT6L, UGT2A1, NFIA, IQCJ, CUL3, RP11-435I10.5, BCRP1, CXCR4, CA6, CIDEC, KRTAP9-3, TLCD4, KRTAP9-4, CLEC6A, IGHE, FZD4, KRTAP10-1
